GO0046882 negative regulation of follicle stimulating hormone secretion
Rattus norvegicus, miEAA, miRWalk GO mature

microRNAs (1):
- rno-miR-34a-5p
